RPS27
Homo sapiens, Enrichr library huMAP

Set type: proteins that physically interact with the named protein or belong to its complex
Resource: http://proteincomplexes.org/

Genes (11):
- ATP5F1C (ATP synthase F1 subunit gamma)
- DDX47 (DEAD-box helicase 47)
- RIOX2 (ribosomal oxygenase 2)
- RPL11 (ribosomal protein L11)
- RPL21 (ribosomal protein L21)
- RPL27A (ribosomal protein L27a)
- RPL3 (ribosomal protein L3)
- RPL36AL (ribosomal protein L36a like)
- RPS3 (ribosomal protein S3)
- RPS5 (ribosomal protein S5)
- RPS9 (ribosomal protein S9)
